Set: Urogenital Abnormalities
Species: Homo sapiens
Database: Enrichr library DisGeNET
Set type: genes associated with a disease
Resource: https://www.disgenet.org

Genes (26):
AASS, ATRX, BBS1, BBS10, BBS12, CYP2B6, FGD1, FGFR2, FSHR, GDNF, GFRA1, HNF1B, HOXA13, HRAS, ITGA6, ITGB4, MED12, NLRP7, PAX2, PGK1, PLEC, RET, SAMD9, TGFB2, TSC1,
WT1
